# leptin-mediated signaling pathway

Organism: Homo sapiens
Source: miEAA, miRPathDB GO Biological process mature

microRNAs (1):
- hsa-miR-200c-3p
